# ketol-acid reductoisomerase activity

Organism: Candidozyma auris
Source: Gene Ontology annotations
Aspect: molecular function
Evidence codes: IEA electronic annotation

Catalysis of the reaction: (R)-2,3-dihydroxy-3-methylbutanoate + NADP+ = (S)-2-hydroxy-2-methyl-3-oxobutanoate + NADPH + H+.

Genes annotated directly (1):
- CJI97_003514: enables, IEA

Identifier: GO:0004455
Parent terms: is a oxidoreductase activity, acting on the CH-OH group of donors, NAD or NADP as acceptor
